Organism: Danio rerio
Source: Gene Ontology annotations
Aspect: molecular function
Evidence codes: IBA biological aspect of ancestor; IEA electronic annotation; ISS sequence or structural similarity

Genes annotated directly (3):
- atp7b (ATPase copper transporting beta): enables, IEA
- slc31a1 (solute carrier family 31 member 1): enables, IEA; IBA; ISS PMID:15019990
- slc31a2 (solute carrier family 31 member 2): enables, IEA

GO term: copper ion transmembrane transporter activity
Enables the transfer of copper (Cu) ions from one side of a membrane to the other.
Identifier: GO:0005375
Parent terms: is a transition metal ion transmembrane transporter activity
Child terms with annotated genes: P-type monovalent copper transporter activity (1)
